galactose catabolic process
Canis lupus familiaris, Gene Ontology annotations

The chemical reactions and pathways resulting in the breakdown of galactose, the aldohexose galacto-hexose.

Identifier: GO:0019388
Synonyms: galactose breakdown; galactose catabolism; galactose degradation
Parent terms: is a galactose metabolic process; is a hexose catabolic process
Child terms with annotated genes: beta-D-galactose catabolic process via UDP-galactose, Leloir pathway (4)
Aspect: biological process
Evidence codes: IBA biological aspect of ancestor; IEA electronic annotation

Genes annotated directly (2):
- GALE (UDP-galactose-4-epimerase): involved in, IEA
- GLB1L (galactosidase beta 1 like): involved in, IBA

Further genes annotated to more specific terms (3):
- GALK1 (galactokinase 1)
- GALM (galactose mutarotase)
- GALT (galactose-1-phosphate uridylyltransferase)
